# ABpraaaappp

Organism: Caenorhabditis elegans
Source: WormBase anatomy annotations

embryonic cell

Genes expressed here (4):
- egl-18 (Putative transcription factor egl-18): WBPaper00004833
- elt-6 (Transcription factor elt-6): WBPaper00004833
- hcp-3 (Histone H3-like centromeric protein hcp-3): uncertain, WBPaper00005281
- ten-1 (EGF-like domain-containing protein;Teneurin-1;Tox-GHH domain-containing protein): WBPaper00025239

Genes expressed here: enriched, WBPaper00061340 (299):
acox-1.5, acox-3, AH9.3, amx-1, ani-1, anoh-1, arrd-1, asp-4, bbs-1, bbs-2, bbs-4, bbs-5, bbs-9, bmk-1, bra-1, brc-1, brd-1, C01A2.1, C03C10.2, C03C10.5, C04A11.2, C06E1.1, C06E7.4, C08F1.10, C16B8.4,
C17E4.1, C17E4.19, C18D11.7, C24H12.1, C24H12.2, C25D7.16, C40A11.6, C43D7.8, C46C11.4, C48B4.3, C50F4.6, cank-26, cav-1, ccb-2, ccep-135, ccep-290, cdc-5L, cdh-12, cdk-1, cdt-1, cec-4, cec-5, cec-8, ceh-30, ceh-37,
ceh-58, ceh-90, cey-4, chaf-2, che-13, che-2, cks-1, coel-1, col-111, cpf-1, crb-1, csc-1, ctf-8, cutl-11, cutl-18, cyk-4, daf-10, daf-19, del-2, dhs-13, div-1, dnj-25, dro-1, dyf-1, dyf-11,
dyf-13, dyf-2, dyf-3, dyf-5, dyf-7, dylt-2, E02C12.11, efn-2, efn-4, egl-1, egl-43, egl-46, elof-1, enee-1, eri-6, F08C6.5, F10C1.9, F10E9.3, F13A7.14, F15A4.2, F19G12.1, F19G12.11, F19G12.2, F19G12.3, F22D3.5,
F26E4.7, F28H1.1, F31D4.8, F32E10.5, F32E10.9, F33H2.3, F36H9.7, F44E5.4, F48E3.6, F48E3.9, F49B2.9, F52B5.7, F53A2.3, F54D5.5, F55D12.1, F58F9.1, F59B10.2, famh-161, fbxb-100, fbxb-107, fbxb-115, fbxb-15, fbxb-18, fbxb-19, fbxb-25,
fbxb-26, fbxb-35, fbxb-37, fbxb-42, fbxb-45, fbxb-67, fbxb-69, fbxb-70, fbxb-78, fbxb-8, fbxb-88, fbxc-20, fbxc-29, fbxc-50, fbxc-53, fkh-8, flcn-1, frm-2, frm-4, gasr-8, gcna-1, grl-7, ham-1, hil-1, hil-2,
hil-3, his-24, his-60, hlh-14, hlh-3, hmg-1.2, hrpa-1, hst-3.2, htz-1, ife-1, ift-20, ift-74, ift-81, ifta-1, ifta-2, igcm-3, jbts-14, K02B12.2, K04F10.2, K07C11.10, kbp-2, klp-19, knl-2, kola-3, lact-7,
let-504, lgc-20, lin-17, lron-11, M01B12.4, M01D1.12, mab-20, magu-2, maph-9, mcd-1, mcm-4, met-1, mis-12, mix-1, mks-1, mks-3, mks-6, mksr-2, mls-2, mnr-1, mob-2, mtm-5, nhr-230, nlg-1, nphp-1,
nphp-4, npp-16, olrn-1, osm-1, osm-12, osm-5, osm-6, pcaf-1, pif-1, plx-2, pri-2, ptp-1, R01H2.8, R07E5.17, R11G1.2, rab-10, rab-28, ral-1, rbm-39, rfc-3, riok-1, rpn-11, rsa-1, rsa-2, sea-2,
sem-5, sfxn-1.5, sgo-1, smrn-1, smu-1, snf-1, spd-2, spe-44, sre-36, sto-1, swsn-9, sysm-1, T02C1.2, T02E9.5, T02G5.3, T04D3.5, T09B9.1, T13A10.2, T13A10.64, T15B7.8, T24B8.3, T25B2.1, T25B2.3, T25B9.8, T26C12.3,
T27A1.2, T28C6.10, T28C6.3, T28C6.5, tbx-2, tctn-1, tmem-107, tmem-138, tmem-17, tmem-218, tmem-231, top-2, tost-1, tpxl-1, trpa-1, ttc-5, ttx-3, ugt-50, unc-33, unc-83, unc-84, vab-2, vab-3, W04A8.1, W04A8.3,
W10D9.1, xbx-4, Y105E8A.28, Y17D7B.10, Y17G9B.2, Y18D10A.4, Y39G10AR.9, Y41D4A.3, Y44E3A.1, Y45G5AM.7, Y47D9A.1, Y47G6A.31, Y50C1A.2, Y51H7C.15, Y54G9A.5, Y55D5A.1, Y57G11C.51, Y67H2A.10, Y69A2AR.28, Y73F8A.13, Y75B8A.18, Y94H6A.3, ZC21.10, ZK287.1

Identifier: WBbt:0006247
Parent terms: is a embryonic cell
